# AT5G07310 binding targets (part 1 of 2)

Organism: Arabidopsis thaliana
Source: Plant Cistrome DAP-seq (O'Malley et al. 2016)
Assay: DAP-seq on PCR-amplified, unmethylated leaf genomic DNA
Peaks: 9647
Target rule: peak summit from 1,000 bp upstream to 200 bp downstream of the gene start

Genes with a peak near their start (3395):
CYP79F2, PLAT1, AT1G65020, AT5G50860, AT5G42420, HEB1, AT5G37050, AT3G01520, MRL1, AT1G62680, AT2G21700, UMAMIT35, AT5G57230, EXPA8, VAR3, AT2G42310, AT4G30320, AT5G16286, AT4G18465, CPD, AT3G47675, FKBP15-2, AT5G44540, AT3G11960, MOS2,
SDH8, AT5G67170, LWD2, AT3G52260, ATTPPA, AT5G41265, AHG2, AT1G69070, AT4G19980, AT1G72270, EMB3142, BBX30, XTH12, AT1G74780, AAE14, PTAC13, AT5G53800, AT4G24070, AT3G27416, HEMC, AT1G29952, AT1G20480, AT3G47030, PFN2, PLL3,
AT5G16375, YLS8, AT1G78230, AT4G38710, ENODL7, AT3G49410, AT4G15820, PIFI, AT1G80170, UMAMIT47, AT1G26730, PAM68, AT3G15590, AT1G12500, RMI1, AT5G11580, AT3G27700, AT3G43583, AT2G47844, AT4G04980, DEAR2, FAS2, AT2G37870, AT1G50630, AT3G11560,
AT5G46030, AT1G72530, MEF19, AT5G40720, RPS15AD, AT5G19070, AT3G15110, BGLU3, AT5G16300, AT5G13200, SAR1, AT3G01920, AT4G29700, MYBC1, AT3G14540, TOM40, RABA1g, PGM, AT4G24840, AT1G56540, LUL3, PYRD, AT5G52090, AT1G17130, AT5G53080,
ABCB29, AT2G44660, AT3G60200, MAP1B, AT1G80550, AT1G05805, AT5G16860, AT1G21327, AT1G57770, AT5G38520, AT1G30260, AT4G25070, AT5G01175, AT5G25450, AT5G02615, DHNAT2, DRS1, AT2G34400, AT1G11060, PCR1, EMB2219, NUP1, PERK15, AT1G01910, ACLA-3,
PDE312, AT5G64541, TRFL7, AT5G61630, AT1G01760, AT2G35390, AT4G39550, AT5G18790, SKS6, AT5G01595, AT1G72800, AT4G20080, AT5G51920, MC1, AT4G15730, WIP3, AT1G53080, FHA2, PEX13, AT1G54670, QUA1, RHA3A, AT5G03660, AT5G21105, AT3G58140,
AT5G55131, AT1G68238, AT3G13223, AT3G50430, AT3G15250, PSAT1, HAG1, AT1G78265, AT3G10915, KT5, PRF5, AT2G41130, AT5G08720, AT3G50140, RBL10, NDL1, PIF3, AT2G27290, AT1G65070, AT1G32290, CKX3, AT1G70450, DGL1, AT3G02065, HK5,
AT1G02960, AT1G54680, RLP16, AT5G20890, AT3G12260, AT2G15695, AT1G20100, AT1G72030, AT2G21237, FRO3, E1 ALPHA, SHA, AT2G47360, AT2G16510, MIR172b, MBD4, AT5G38220, TOC159, AT2G30560, MAP1D, AT5G62900, PUB24, AT5G16140, RLK902, AT4G24231,
AT4G01400, PLDBETA1, ATS2, ORS1, AT5G60963, AT5G25800, DREB2B, AT3G13277, AT1G71140, APO4, AT3G01316, AT2G22270, AT1G32690, RLP45, NRPD2A, PSAE-2, TRXF1, RR14, AT3G13840, AT5G07340, AT2G34380, AT3G09980, AT3G10530, AT3G60270, AT2G26620,
AT5G06755, HSI2, KEA2, AT1G15230, ACP4, AT1G49870, UBC25, CKX7, AT1G10320, AT5G65180, AT1G37000, AT1G29250, AT2G48060, AT5G01881, AT3G55070, AT3G02760, AT5G44230, AT1G15540, AT3G05700, AT3G27230, SFC, AT4G23820, AT2G45530, AT5G04440, AT2G38480,
AT1G29740, AT4G36850, SIEL, AT1G11640, AT4G33560, AT1G46840, AT1G12020, CLE14, AT5G50780, AT1G79915, KAT3, AT2G47340, RHD1, AT1G79540, CHR42, AT4G31340, TMN7, AT5G47460, AT5G19940, AT5G04610, AT2G37555, FH3, KCS11, PLAT2, AT4G31520,
AT1G62730, DXPS1, AT1G13910, PHR1, AT2G43110, LST8-1, ECHIA, AT4G01860, GH9B5, AT5G25570, HA2, AT5G49435, AT4G14820, MSRB3, emb2737, FtsHi1, PYL13, AT1G71180, AT1G08280, GAD2, AT4G33930, AT2G45620, APTX, AT4G13490, AT1G21470,
AT3G04050, AT1G10980, AT3G62370, AT3G13030, AT1G18280, AT2G02835, EMB3143, TT5, LBD15, GCL2, AVA-P4, APPR6, AT1G11940, PAP21, AT5G07960, KEA4, AT2G34580, AT1G35880, AT1G68770, AT5G51195, AT1G19240, SRO2, AT4G14920, AT5G47400, AT1G52325,
AT4G17860, PAP26, AT3G02290, ABCB20, AT1G31870, AT4G32140, AT3G19500, EDA6, THM1, AT4G17070, AT3G54940, AT2G38330, TIC21, AT1G64130, AT3G61827, AT4G28564, STN8, RRP41L, AT3G61829, HMA5, AT5G03030, AT2G48080, SKIP5, AT1G59910, AT5G24570,
RARE1, GAD5, AT5G38197, BSK11, AT1G21990, LHT7, AT1G53250, AT5G19110, AT2G39000, AT4G34910, AT1G19020, AT1G16650, AT2G43780, TRX z, LBD20, FOLT1, AT3G24570, AT4G26860, AT2G27270, ZFHD1, AKN2, AT4G27790, NERD, SGR9, AT3G55690,
ABCG4, AT4G40040, THA1, PMSR1, AT5G55070, AT1G76250, AT5G06420, MPL1, TET4, AT4G02760, RBL3, AT2G42720, IMS1, AT5G04800, AT5G20370, GSL1, AT1G36070, PrfB3, MIRO2, AT4G00893, AT5G08500, AT5G13920, RPSAb, RPI2, NF-YC7,
MED22B, GSTU12, ACDO1, AT3G50270, AT1G70350, ETFBETA, AT3G02200, AT5G20580, AT5G25080, AT4G05265, HHP3, AT5G09540, HDG12, AT3G58130, RBL1, BARD1, AT5G07610, AT1G32172, AT5G11960, AT4G05095, AT1G79520, SLOMO, TPPG, AT5G54970, UPS2,
KTF1, RAP2.9, AT2G39520, GSTF3, AT1G70650, PSBO2, ABO5, AT1G18210, TCTP, AT4G14900, AT1G68950, AT1G73560, RPS5A, PHB5, SYNC1, SAB, AT5G27860, NAC089, AT2G41800, PHB3, AT1G80555, PID2, AT3G03160, AT4G38552, EXPA9,
AT5G35380, AT1G27570, AKR2, CXIP4, TAT3, TPS11, AR401, AT4G31530, AT3G60730, PEP, AT5G06120, FBL17, GPP1, MUB2, AT1G25520, XPO1A, ZIP3, AT1G77940, AT1G20290, GAPCP-2, PHT1;3, AT3G57700, AT1G55380, AT2G46915, AT5G58490,
SOS5, PIP1;5, AT1G53010, AT1G52390, AT2G37585, AT5G02960, AT1G32420, AT3G27420, OTP43, PSBR, DTX35, AT5G06810, CRF5, GSTU13, ROS3, AT5G26990, AT3G52960, AT2G15630, AT2G38240, AT5G38980, AT2G35900, AT1G64620, AT4G24380, DHDPS1, AT1G01250,
AT2G16230, AT5G38370, AT5G67290, PLP3b, AT4G00040, PDK, UBC32, RUG3, AT1G75717, AT1G34160, AT3G18950, LBD2, OSM34, VDAC4, AT5G61180, AT4G31150, AT1G50980, AT5G16285, AT5G24490, EIF4B1, LFY, AT3G46300, NF-YC13, AT1G66900, AT2G44040,
PRMT3, AT5G48590, AT1G34630, AT1G80960, CFIM-25, AT3G29330, MEE48, AT2G04390, AT5G28750, AT4G31695, AT3G47540, AT2G44290, AT4G21140, ZF3, AT3G22436, ATE2, XTH8, AT4G37380, HAP2, AT1G58050, BZO2H1, TAFII21, AT1G12180, AT4G11040, AT1G06030,
AT1G11510, AT1G63980, CYP71A25, AT5G07600, AT1G19460, AT1G74730, ISPF, AT3G13740, AT2G31410, AT3G50880, KUF1, sks5, AT1G14930, NHX6, AT2G43550, AT1G08710, AT4G08691, AT3G52470, AMT1;3, AT3G52105, NS1, AT2G28480, AT3G07250, AT1G13610, SMT3,
CalS7, BIOF, ACX2, AT1G05205, AT5G51380, AT3G09410, AT2G40010, AT4G21770, AT3G01340, AT4G07950, AT3G61825, AT3G07215, AT3G26610, ERF11, AT5G16220, AT4G16748, AT3G51870, BAM6, AT2G45520, AT3G03350, AT1G17350, ADT2, ABCI18, AT3G02530, ADK1,
AT1G15150, AT5G61412, RABH1a, SHW1, AT2G21630, SYP41, MAP2A, AT3G45230, MIR447a, CKB1, AT5G27990, WRKY45, PAL2, ATPQ, AT1G09490, AT2G39300, AT1G02150, AT3G19508, CYP77B1, HSFB4, ENODL15, TT4, NF-YC4, VAT1, AT5G04710,
AT2G22201, IAR4, AT5G19025, TUB8, AT1G48210, AT2G22530, AT3G24508, AT3G48490, NAC083, MSD1, AT1G03020, CYP707A3, AT2G44730, AT3G12502, AT1G78750, AT5G55560, AT1G63550, AT5G67020, ADS1, SDP6, BSK9, AT3G10680, AT2G37310, AT4G11450, AT1G56080,
PCN, AT5G26890, AT2G21195, AT3G19520, AT1G58420, AT5G17660, AT4G26980, AT5G11230, AT4G10950, ZIP6, AT2G16020, AT2G41920, AT3G51890, emb2411, AT1G53325, AT4G40070, AT3G54360, AT2G02410, XIF, AT2G44060, EPC1, AT2G30320, ICK1, LOH1, AT5G19570,
AT5G45200, AT5G62930, COS1, MAPKKK17, EMB2369, AT1G75200, AT5G59070, DGK7, AT5G13760, AT3G18280, RABH1c, AT2G04100, AT5G02220, AT3G01311, AT3G25870, AT3G04970, AT2G23060, AT2G43120, AT3G01850, ERL2, NDL3, PERK14, AT4G28010, KOR2, AT3G06980,
AT3G04350, AT3G60980, AT5G27400, AT2G01220, AT1G26930, FCA, RPS2, AT2G16710, AT3G62360, LHCB4.2, AT5G37667, NAC070, AT4G23103, AT5G49555, AT5G22730, AT1G31460, Cand7, BLOS1, AT1G04320, AT1G73320, AT3G55600, AT1G44770, AT5G49560, AT3G58110, AT5G19960,
AT5G18540, AT5G10130, WRKY24, ARF18, AT3G08600, ELC, AT4G19900, RECQ4B, AT1G73050, TRP1, AT1G51830, AGL75, AT1G62790, AT4G28290, TAPX, PLS, AT5G05420, AT4G02160, FH4, VP2, AT1G78915, AT3G24860, AT1G06880, AT2G41905, AK-HSDH II,
AT1G55625, AT5G44520, NTMC2T5.1, AT5G11000, FIP1, RPT4A, AT1G80831, AT3G17780, AT2G33845, AT5G42280, AT3G26920, UCC2, AT1G69470, AT5G27970, XXT4, AT4G15000, OGG1, AT2G23370, AT1G27590, AT2G14255, AT1G42430, AT1G80130, AT4G39930, LSM1B, AT5G01170,
DFO, AT1G44920, AT2G26840, NAC032, AT3G62200, AT3G55680, PSAO, AT2G47390, TAF12, RCY1, AT1G05780, AT3G24516, MBD12, AT3G56130, AT3G53630, HB20, AT2G33793, AT5G31412, AT1G70420, P5CS1, AT1G63300, ATZW10, MKP2, AT1G20410, IMD3,
AT5G19480, AT5G26262, CYP71B9, AT5G32440, SKdZeta, AT4G05370, AT5G01670, AT2G42550, AT5G64090, AT1G18940, AT3G10986, AT1G15240, AT2G25570, AT5G58990, EIP9, ADT6, AT5G59060, AT3G61800, AT4G13820, HXK2, AT1G79420, AT1G01270, AT1G28540, AT3G51570, UGT85A5,
AT4G37660, AT1G63850, XIA, ATARD2, AT1G77420, AT5G50880, RIE1, SR34b, NHL3, SCL5, AT3G18230, AT5G41920, AT2G20360, YLMG1-1, AT1G62150, RIC7, AT4G14730, ATG8G, AT4G03480, AT5G18360, AT5G64710, AT1G35350, AT2G42650, AT1G71370, PSAT,
AT4G34290, AT2G35460, AT2G14860, AT2G04090, AT5G63010, AT5G59140, AT2G18200, AT4G13500, EC1.5, AT5G01710, LBD11, AT5G16720, SOX, AT3G16710, NTL, AT5G63690, AT3G08640, AT5G14230, AT5G24480, AT5G22150, AT4G31000, AT5G09380, AT4G38092, AT3G62620, EPS1,
AT5G06700, AT3G08870, AT1G64107, AT5G13830, AT1G75890, AT2G35430, AT5G11840, AT3G11950, GSTU7, AT5G37840, AT2G06562, AT5G08770, AT5G61170, AT4G28430, emb1688, AT3G44400, AT5G63085, AT2G37730, AT3G60960, AT3G59068, AT5G60700, AT5G13620, PQL3, AT5G61495, ACBP4,
AT5G16460, FD1, TET13, AT1G62422, AT5G15853, NUDX26, AT3G45880, AT1G30880, AT3G01060, DEG6, AT1G79075, AOX1A, EMB2654, IAA14, PCK2, SPD1, SKS1, FBH2, MIR773a, NUDT21, AT5G41270, AT1G03810, AT1G29160, AT1G65950, AT4G12240,
RALF23, AT1G19025, AT5G22160, IMD2, ACC1, PGR3, RIBA2, AT5G52070, AT4G23420, NUDT2, AT2G21670, AT2G24580, AT1G16220, RPA2, ABF4, AT2G47540, AT1G15930, SUVH3, AT2G10930, AT2G36320, AT1G44780, AT4G15640, AT3G01730, AT2G40020, NRT1.1,
AT5G59770, Tic20-II, TRM10, TIM9, XID, SPPL4, PHB4, AT5G14011, AT1G02330, AT2G32315, AT5G64320, SNF7.1, AT1G52800, AT5G55210, AT3G01202, GCN2, AT1G14190, AT4G21705, AT3G06320, AT4G19150, APC8, CLC-E, ATR, BZIP25, AT3G56120,
AT2G35075, AT5G46430, AT5G28090, AT1G70360, MDAR6, AT3G18535, AT3G56600, AT3G26130, AT1G72160, AT1G56090, AT1G73110, AT3G45740, PTAC9, PDS1, AT1G02060, ABCG31, AOX2, TT8, AT3G06665, AT1G02965, AT2G21550, AT3G09380, AT4G35730, AT2G20790, CRD1,
AT5G40520, AT3G21620, AT5G61490, AT2G16240, AT3G15930, PLA-I{beta]2, AT3G59300, AT3G11640, AT1G74330, RLP14, AKR4C11, HSA32, AT2G46930, AT3G17770, LCR53, AT1G23410, GUN4, AT5G14680, AT1G04945, AT3G44704, AT5G28040, AT1G67792, ERF10, RECQL2, AT3G57210,
AT4G25410, PDIL1-3, AT1G08410, AT4G02820, NSL1, UGT85A2, AT-IE, AT4G12060, AT3G57570, AT2G34740, AT2G20330, AT3G45770, SIP2, bHLH38, MIF3, AT2G21780, AT1G31410, EDA4, GlcNAc1pUT1, DHS1, AT4G26460, AT1G21520, AT1G07070, UMAMIT9, AT4G23950,
GulLO4, AT2G35920, SEF, AT5G38720, EDA9, cPT4, AT4G10730, AT1G71740, AT5G45910, AT5G18390, AT3G26147, AT5G60840, AT5G03380, AT3G48660, PWP2, AT2G40050, AT3G60480, AGP9, SD3, AT5G43960, AT1G04420, AT4G25740, UVH3, ATVPS33, AT3G15251,
AT3G28200, ATNTH1, AT5G04047, AT2G19180, CYP71B21, AT1G30755, AT3G26360, MBF1B, CLV1, AT1G65230, NIR1, ALN, RBL14, MTR4, AT3G06040, BSK1, AT3G06590, UBC27, AT3G18720, PRIN2, WTF1, AT2G13422, VIK, AT5G38780, AT2G31100,
AT5G18210, AtS40-3, SIRB, AT5G45920, TAF11b, AT3G02430, PRA1.A2, AT1G03890, PAC, SYP43, AT5G19950, LSU2, PUB9, AT4G18815, EGY2, CLF, DDB2, PRS3, AT1G23220, RRP41, AT2G47850, PAP9, FAD5, NCED3, AT1G49980,
AT5G18970, AT3G49820, AT2G41225, NOXY2, AT5G17165, RCAR1, AT2G37362, ENOC, RAB18, EMB1873, AT3G08530, AT4G28200, AT2G18900, AT5G07230, AT5G23480, TIM44-1, LFR, AT4G16900, AT3G53440, AT5G32470, AT1G34580, GLIP6, PLC5, CAK4, AT2G21720,
CPSF73-II, SCO1, NRPB11, FRS9, AT5G51560, B73, AT3G58676, PDV1, CLPS3, ICK5, AT4G25170, PIPK11, AT5G14790, AT4G23330, UBP2, AT1G08400, AT3G01860, GSK1, AT5G62200, AT4G27652, AT3G49490, AT1G53785, TRM25, MBF1C, CLE40,
AT4G09630, AT3G58660, AT5G21970, AT1G48200, AT5G13340, AT5G65495, PRHA, RPB5E, ABCB3, AT3G47890, AT2G45161, KRP6, AT4G17080, ASHR2, SWI3B, AT5G49138, AT4G38090, STH, AT4G16215, AT4G11160, AT1G18090, AT1G80325, TOM3, AT3G58795, AT5G49700,
AT1G73570, AT5G15220, AT5G08540, AT1G35435, AT4G14225, AT2G32320, CPNIFS, AT2G41231, HSP23.6-MITO, SDN1, AT1G05080, p24delta5, AT5G62370, AAE18, AT1G68580, AT5G21378, AT2G29770, CNX3, AT1G47271, RLP50, AT5G28237, AT3G15280, AT3G25716, AT2G44700, AT3G61790,
HB-1, AT5G67090, AT5G55140, AT3G58480, HSD6, AT1G17520, AT3G03460, AT3G03456, AT5G17570, AT2G31920, ATL43, AT1G06360, GEM, AT2G36480, CLUB, SUC5, AT5G22070, AT5G09560, ATP-PRT1, AT3G04600, AT4G11300, AT3G05570, AT1G50920, AT5G63080, VPS35C,
DRT100, ABI5, ECP63, AT1G27135, AT4G00895, AT3G11160, AT2G02400, AT1G56140, AT5G42092, SLP1, ASPGA1, AT5G01760, EDA10, AT5G18380, AT5G41750, AT1G04425, LHCB4.1, AT3G10300, AT3G20300, AT4G03460, CIB22, AT5G63480, CCC1, RBL7, AT1G64450,
GEA6, AT3G50540, AT2G01023, FMO GS-OX5, TOM22-V, AT1G11740, AT3G42560, AT3G27120, AT3G01210, SAP5, AT4G12090, AT1G18560, AT5G15510, MAN1, AT3G13275, TMM, AT4G39720, AT3G04500, AT1G61770, AT1G21500, AT3G24506, AT1G03560, WTF9, AT2G47960, WEE1,
AT1G02890, AT4G21065, AT3G19630, ATU2AF35A, AT3G14750, AT2G43420, SNRK2.4, AT1G62870, CSP41A, AT1G54120, DPBF2, AT2G37320, AT2G45060, AT4G00342, AT5G62650, HSF1, AT4G21580, ABCB28, AT1G09660, HRS1, bZIP16, AT5G51530, AT3G07870, MYC3, AT3G47830,
GDI, mtACP2, AT2G32630, AT5G08780, AT5G64540, AT3G41979, AT1G44414, ECT11, PIN1, AT4G26670, AT2G13960, NAP12, ATPC2, AT3G21690, AT3G18210, LSU3, CKA3, GH9B18, AT4G08960, OLEO4, AT1G53760, PRA1.E, AT5G05750, AT5G64730, AT2G21960,
AT2G31018, AT3G18190, AT1G55880, AT1G20515, AT5G17280, AT5G53260, AT3G54510, AT2G01410, AT1G65030, AT5G65615, SNRK2.1, AT5G59850, AtCDC48C, AT3G09480, AT2G19300, AT1G70380, CPN20, FDM1, AT3G02880, AT3G06570, RSW10, AT3G02120, AT1G03365, AT3G61810, AT4G32110,
AT1G74240, AT3G58600, ALKBH2, AT5G39535, AT5G23250, AT1G49170, AT3G22410, AT3G55960, AT1G60010, AT4G00890, SQS1, AT5G61340, AT3G31068, AT5G53850, AT1G35500, SMT1, AT2G16760, AT1G11710, ASP1, AT4G00905, PGSIP8, ROPGEF4, AT1G55090, AT5G53440, YLS2,
AT1G72020, AT5G19850, CIB1, BPA1, AGP20, AT4G19970, AT5G04050, AT3G03000, AT4G08580, FTRA1, AT1G05270, AT4G28780, AT1G59710, SUC1, NUDX1, NFD6, AT2G36240, AT4G33070, AT3G11150, CPL2, AT1G10580, AT1G56085, AT5G38990, AT5G59650, AT2G23348,
OFP12, AT5G27510, CEJ1, AT5G15060, AT5G25440, ASE2, AT4G04925, AT1G77550, AT5G07152, J20, AT2G32415, AT1G56060, AT3G41762, CRK37, AT3G19990, RH36, AT4G30780, AT5G20740, AT1G20370, AT3G46890, AT3G56810, CRY3, AT2G19680, AK-LYS1, AT5G21125,
AT4G30680, IAGLU, AT3G48600, AT3G60380, RALFL25, AT4G39795, AT1G10310, AT5G01960, CYP97B3, SPHK1, AT1G22403, NIG, AT3G07460, AT4G12700, GLCAK, PFD3, LPA3, AT4G22720, AT1G09730, RECA1, AT5G35890, ZIP2, AGO2, MAML-4, AT5G36280,
AHG1, EMB1923, LEW3, AT3G49060, AT2G34585, AT2G24410, AT4G35335, AT5G14720, AT5G14850, AT1G28140, TPR8, AT3G29300, AT4G05090, SULTR2;1, GLY1, AT5G65570, MAK10, RAD23C, AT1G04445, INT3, ROC5, AT2G22600, TOP1BETA, AT3G58450, AT5G09390,
PP2-A1, HSP1, AT1G67450, AT3G24040, AT1G46696, AT5G24460, AT5G10340, BPS2, AT3G28193, AT4G36660, PRP39, ANT1, ATSTE14B, AT2G17850, AT3G49320, WLIM2a, HKL3, PGLCT, AT3G13160, HSF3, FBH4, SPDS2, AT4G33940, ATERDJ3A, AT5G09830,
AT2G24060, E2F3, AT4G00590, AT2G35050, RTM2, PUM4, AT4G03610, AT3G13175, AT1G74929, AT5G46380, CNX1, AT3G61540, HXK3, AT2G48100, TAR1, CRK24, AT4G02655, LpxD1, YLMG2, AT5G38730, RBP45A, AT3G57790, AT3G15115, DAA1, AT1G03280,
STE1, MEMB11, SECE1, PUP12, EMB2016, AT1G79470, MEE49, SKIP2, ZFP8, AT4G39952, FC1, AT3G09440, AT3G10030, NTT, PP2-A15, AAP8, AT1G80470, AT2G18400, AT4G29310, AT5G51540, EDA8, AT1G02160, AT1G76740, FEI1, AT3G46310,
AT3G22490, ARIA, SK20, GONST2, AT5G39020, GAMMA-H2AX, LTP, AT1G02110, AT4G02370, TIF3H1, AT3G13700, AT1G66890, AT1G28570, AT5G04790, AT4G14819, AT1G17150, AT3G24580, AT5G43310, AT2G11005, AT3G07910, AT3G22440, GulLO1, AT2G02970, AT5G64220, SRC2,
AAC2, LCR4, AT2G07521, AT2G44640, XTH24, AT1G77570, AT5G16340, AT2G41760, AT1G45110, AT5G47030, LACS6, COP9, AT4G02940, AT5G18150, AT1G51990, AT3G53580, AT4G06701, RABA4B, AT1G71850, AT2G42080, AT2G46308, ADL6, SRS2, AT5G67010, BBX16,
AT5G16410, AT3G48810, AT1G35220, AT1G47310, AT1G69587, AT5G15070, AT1G12000, AT1G75210, PRF1, AT5G47360, AT3G07340, WRKY38, PRR7, PME38, CRK3, AT2G43370, AT1G33330, DHAR3, PERK3, LBD4, AT3G03290, AT1G79070, AT1G29290, NFU2, PDIL5-1,
AT5G05370, emb1796, AT3G27540, LSP1, U6-1, TT12, EDR2, AT2G20590, ARO4, AT2G16270, AT4G34840, LSF1, WRKY62, AT5G22340, AT3G19360, AT1G33250, AT4G01516, SBP1, TUB7, AT5G35660, AT1G26290, AT2G17020, AT3G06142, EIF3B-2, AT3G02190,
CB5-A, AT4G01000, PETE1, CRT1b, PMSR3, AT2G23672, CNX5, AT5G13610, AT2G01021, NF-YB11, AT2G42780, AT1G80060, AT1G70220, AT5G54100, FHY1, AT1G65280, AT4G03950, AT5G11720, AT4G18460, TAF15b, FRI, AT2G16586, AT2G25310, AT3G10415, AT1G80540

Family: AP2EREBP
Product: Integrase-type DNA-binding superfamily protein
GEO sample: GSM1925091
